microRNA set: negative regulation of mRNA catabolic process (GO:1902373)
Species: Mus musculus
Database: miEAA, GO Annotations indirect mature

microRNAs (3):
mmu-miR-1948-3p, mmu-miR-329-3p, mmu-miR-362-3p
